# mir-3118

Organism: Homo sapiens
Source: miEAA, miRBase Family precursor

microRNAs (3):
hsa-mir-3118-1 hsa-mir-3118-2 hsa-mir-3118-3
